GO term: D-mannose binding
Species: Macaca mulatta
Database: Gene Ontology annotations
Description: Binding to mannose, a monosaccharide hexose, stereoisomeric with glucose, that occurs naturally only in polymerized forms called mannans.
Identifier: GO:0005537
Parent terms: is a monosaccharide binding
Aspect: molecular function
Evidence codes: IBA biological aspect of ancestor; IEA electronic annotation

Genes annotated directly (2):
- CLEC17A (C-type lectin domain containing 17A): enables, IBA; IEA
- LMAN2 (lectin, mannose binding 2): enables, IBA; IEA

Genes annotated directly: enables, IEA (12):
- ACR (acrosin)
- MBL2 (mannose binding lectin 2)
- CLN5 (CLN5 lysosomal BMP synthase)
- ALLC (allantoicase)
- CLEC4D (C-type lectin domain family 4 member D)
- CLEC4A (C-type lectin domain family 4 member A)
- CLEC6A (C-type lectin domain containing 6A)
- MRC1 (mannose receptor C-type 1)
- COLEC10 (collectin subfamily member 10)
- IGF2R (insulin like growth factor 2 receptor)
- COLEC11 (collectin subfamily member 11)
- CLEC4G (C-type lectin domain family 4 member G)

Genes annotated directly: enables, IBA (8):
ASGR2, LMAN1L, LMAN1, CLEC10A, CD209L2, CD209, ASGR1, LMAN2L
